NFATC3 (nuclear factor of activated T cells 3)
Homo sapiens, ChEA3 tissue library, muscle

Content: genes co-expressed with the factor in samples of this tissue

Co-expressed genes (300):
PPP1R2, OR5BT1P, OR5BK1P, LINC00674, CAPN3, RP11-84A14.6, RP11-885B4.2, HCG27, HMGN2P27, BP-2171C21.2, CCDC196, RP11-440I14.4, ANTXRLP1, PARP4P3, RP11-433C9.3, SIGLEC6, XX-FW81066F1.2, PSPC1P1, RP11-741G21.1, C3orf85, CTC-479C5.6, AC004381.8, TMEM247, ANKRD62P1, ATXN3L,
HSFY2, UOX, GIMD1, PDZK1P1, GJB4, TDH, SIGLEC22P, SPTLC1P1, GS1-600G8.4, MUC22, MT1X, RP11-1221G12.2, RNASE7, RP11-1223D19.2, CEACAM20, RP11-474N8.9, SNX18P2, PGBD4P3, PPP1R2P2, REG3A, RP11-15B24.3, C11orf97, RP11-131M6.1, RP11-343C2.7, MRPL35P3,
TCL1B, YTHDF3, RP11-236F9.2, SPINK7, RP11-848G14.2, IGHE, LMAN1L, RNASE2, RP5-937E21.8, AC025263.3, PRSS51, PPP1R2P1, RP11-73B2.6, CYP4A26P, RNF186, RP11-343C2.9, SAA2-SAA4, RP11-505K9.4, RP11-382B18.5, HMGN2P20, OR4A40P, IMPA1P1, GLUD1P6, RP11-508N22.9, RP11-213G2.1,
CPLX3, RP11-192N10.2, FAM187B2P, HLA-DRB6, RP11-23J9.7, SRD5A2, CTD-2285G11.1, PFN1P3, SPDYE18, RP13-33H18.1, NME2P1, POLDIP2, NPM1P23, OOSP1, RP11-294C11.11, RP11-403I13.4, OR7E101P, FAM25BP, RP11-553K23.2, SNX18P26, MS4A15, KRT18P12, RNF2P1, RP4-614O4.11, MRPS6P2,
PPP2R2D, PKD1L3, RP3-465N24.5, RP11-262H14.11, MOXD2P, RP11-204M4.2, CTD-2313N18.7, RP11-206L10.8, OR8T1P, PRSS2, KRTAP5-2, GRIFIN, AC005779.2, DEFB109B, RP11-141C7.2, ENPP7P3, ACKR5, AGAP13P, KIZ, TRIM26BP, PIK3R6, LINC00431, GHRL, RP11-369J21.13, RP11-322N21.2,
VPS11, ACR, RP11-402G3.5, HSD3B1, SFTA2, EIF4ENIF1, RP11-50E11.2, AC090958.5, CYP4F2, RP11-686G8.1, AP002884.2, RP11-586K12.13, RNY4P13, AC003958.1, KRT41P, HEATR4, GPR79P, AC090774.2, FAM25A, CLEC20A, RP11-274B21.13, CTD-2547E10.6, OR5H5P, AC005255.5, RP11-113K21.3,
RP11-795F19.5, UBE2Q2P6, RP11-403P17.5, CD99P1, CTD-2666L21.1, DEFB131A, ANTXRL, RP11-96L14.7, MGAM2, RP11-697N18.3, CYP2G2P, AC007389.1, AC144568.4, DPPA2P4, SMIM2, C3orf86P, RP13-228J13.10, RP11-141C7.5, ZP3RP, HCG22, SPAAR, CASP8AP2, XXBAC-BPG181B23.6, TRGV4, RP11-69H7.2,
PPP1R2P6, FRG2KP, WHR1B, TRGV2, GOLGA8M, RP11-77K12.5, DEFB109D, RP4-803A2.2, RP11-166N6.3, RP11-55J15.2, DEFB109A, IFITM4P, LILRA3, AL365273.1, RP11-407P15.1, ALPP, RP11-466P24.5, AC131097.4, RP11-746M1.8, RP11-81A22.5, CYP2G1P, ENPP7P4, AC009120.3, TEX21P, KIF28P,
MISFA, RP11-106M3.2, ACMSD, RP11-294C11.9, TMEM61, CSPG4P5, ACSM4, OR2C3, PAIP2, GPR146, TRGV3, RP11-322E11.6, KIAA0040, FCGR1A, RP11-58C22.1, XXBAC-BPG32J3.20, CYP4F25P, ZFP92, PFN1P4, ABHD16A, MIPEPP3, RPS21P4, CHST4, ENPP7P2, AC243587.1,
HMGN2P5, TEX12, RP11-529I21.2, IDSP1, ULK4P2, PTCHD3P1, RAB40AL, GRAMD4P2, ESRRAP2, SMURF2P1, NBPF5P, ACOT6, DNAJB13, RP11-346J10.2, CTC-250P20.2, RP11-1223D19.1, RP11-119D9.4, AC129778.2, RP11-6L6.2, ADAM20P1, RP11-574E24.3, AC092835.2, KCNE2, RP13-644M16.4, RP11-475I24.9,
RP11-303G3.6, CSPG4P3Y, RP11-613H2.1, LDC1P, TSSK1A, CSPG4P4Y, CALHM6, AC010547.9, OR4N2, RP11-574K11.31, RP11-119F19.4, GLUD1P3, HMGN2P35, NR2E3, CFAP99, CTC-295J13.3, TM4SF19, TMEM238L, RP11-157L3.6, RP11-43F13.1, HAPSTR1, FKBP4, SEPTIN14P19, PGA4, TIRAP,
GS1-259H13.13, NUPR2, RP11-403I13.9, ABCB1, RP11-83J16.3, NUP210P3, TRDC, SASH3, OR6E1P, NKX6-2, CEP164P1, RP11-702H23.2, PRR13P5, SEPTIN7P6, RPSAP41, PDXDC1, AP005242.1, ENDOU, FXYD6-FXYD2, RP11-746M1.2, ZBTB45P1, AGAP5, TPTE2P3, EEF1DP2, AF011889.5
